Organism: Homo sapiens
Source: Harmonizome dataset Pathway Commons Protein-Protein Interactions
Set type: interacting protein
Association: protein-protein associations from low-throughput or high-throughput protein-protein interaction data
Measurement: association by data aggregation

Genes (28):
HP1BP3, ETS1, SUMO2, PCBD2, H3-3A, CBX1, H4C6, HDAC1, DDX21, DEK, HSPA6, H2BC7, CBX5, H1-2, ATR, MACROH2A1, WDR77, H1-1, RCC1, PARP1, RAN, TOP1, UBC, H2AX, NRF1,
PRMT5, XRCC5, XRCC6

Gene set: PHF14
PHD finger protein 14.  (NCBI Entrez Gene Database, 9678)
Link: http://www.ncbi.nlm.nih.gov/gene/9678
